Organism: Mus musculus
Source: CellMarker 2.0
Tissue: Thymus
Condition: normal

Marker genes (1):
- Itgae (integrin alpha E, epithelial-associated): reported as CD103; review (PMID 33272899)

Cell type: Innate lymphoid cell 1, Thymus
Cell Ontology: CL:0001077
Papers: Multidimensional molecular controls defining NK/ILC6 identity in cancers. Seminars in immunology 2020 (PMID 33272899)
